Organism: Homo sapiens
Source: Enrichr library COMPARTMENTS Curated 2025
Set type: proteins located in a subcellular compartment
Resource: https://compartments.jensenlab.org/Search

Genes (36):
- GNAT1 (G protein subunit alpha transducin 1)
- GNA13 (G protein subunit alpha 13)
- GNAL (G protein subunit alpha L)
- GNB4 (G protein subunit beta 4)
- GNAT3 (G protein subunit alpha transducin 3)
- GNG4 (G protein subunit gamma 4)
- GNB5 (G protein subunit beta 5)
- GNG2 (G protein subunit gamma 2)
- GNA11 (G protein subunit alpha 11)
- GNA14 (G protein subunit alpha 14)
- GNG7 (G protein subunit gamma 7)
- GNG13 (G protein subunit gamma 13)
- GNAT2 (G protein subunit alpha transducin 2)
- GNG12 (G protein subunit gamma 12)
- GNAI1 (G protein subunit alpha i1)
- GNGT2 (G protein subunit gamma transducin 2)
- GNAI3 (G protein subunit alpha i3)
- GNAS (GNAS complex locus)
- GNB2 (G protein subunit beta 2)
- HRAS (HRas proto-oncogene, GTPase)
- SOS1 (SOS Ras/Rac guanine nucleotide exchange factor 1)
- GNG3 (G protein subunit gamma 3)
- GNB3 (G protein subunit beta 3)
- GNGT1 (G protein subunit gamma transducin 1)
- GNG10 (G protein subunit gamma 10)
- GNG14 (G protein subunit gamma 14)
- GNAQ (G protein subunit alpha q)
- GNB1 (G protein subunit beta 1)
- GNG5 (G protein subunit gamma 5)
- GNAI2 (G protein subunit alpha i2)
- GNA15 (G protein subunit alpha 15)
- GNAO1 (G protein subunit alpha o1)
- GNAZ (G protein subunit alpha z)
- GNA12 (G protein subunit alpha 12)
- GNG8 (G protein subunit gamma 8)
- GNG11 (G protein subunit gamma 11)

Gene set: GTPASE COMPLEX
